Organism: Homo sapiens
Source: Harmonizome dataset CTD Gene-Chemical Interactions
Set type: chemical
Association: gene-chemical associations by manual literature curation
Measurement: association by literature curation

Genes (9):
CTNNB1, JUNB, GSK3B, CASP3, GSK3A, LCK, ABCB1, AR, CDK2

Gene list: kenpaullone
Link: http://ctdbase.org/detail.go?type=chem&acc=C119620
